# double outlet left ventricle

Organism: Mus musculus
Source: Mouse Genome Informatics, Mammalian Phenotype annotations of single-gene genotypes

both the aorta and the pulmonary trunk originate from the left ventricle

Genes whose perturbation gives this phenotype (3):
- B9d2 (B9 protein domain 2): B9d2<tm1a(EUCOMM)Wtsi>/B9d2<tm1a(EUCOMM)Wtsi>
- Cfap53 (cilia and flagella associated protein 53): Cfap53<em1(IMPC)Wtsi>/Cfap53<em1(IMPC)Wtsi>
- Rpgrip1l (Rpgrip1-like): Rpgrip1l<tm1a(EUCOMM)Wtsi>/Rpgrip1l<tm1a(EUCOMM)Wtsi>

Identifier: MP:0010427
Synonyms: DOLV; double outlet heart left ventricle
Parent terms: is a abnormal heart and great artery attachment
